Organism: Mus musculus
Source: miEAA, miRBase Seed family mature

microRNAs (1):
mmu-miR-5709-5p

microRNA set: UACGCAC
